SYNGAP1 (Homo sapiens): relations recorded in curated interaction databases

SYNGAP1 interacts with ANKS1A (BioGRID) [PMID 33961781]; CAMK2A (HPRD) [PMID 15044063, 15312654]; CCAR1 (BioGRID) [PMID 33961781]; CEP250 (BioGRID) [PMID 33961781]; CEP44 (BioGRID) [PMID 33961781]; CRK (BioGRID) [PMID 35044719]; DISC1 (IntAct) [PMID 31413325]; DLG3 (BioGRID/HPRD) [PMID 9581761]; DLG4 (IntAct/BioGRID/HPRD) [PMID 9581761, 21653829]; DLGAP4 (HPRD) [PMID 9620694, 15044063]; DSCAM (IntAct) [PMID 35914814]; EFHC1 (IntAct/BioGRID) [PMID 32296183]; ESR2 (IntAct) [PMID 21182203]; FAAP100 (BioGRID) [PMID 33961781]; FBXO28 (BioGRID) [PMID 33961781]; GPM6A (BioGRID) [PMID 33961781]; GRIN1 (HPRD) [PMID 10862698]; GRIN2B (HPRD) [PMID 9620694]; GRIN2D (HPRD) [PMID 10862698]; GUCD1 (IntAct/BioGRID) [PMID 32296183]; GULP1 (BioGRID) [PMID 33961781]; H1-4 (IntAct/BioGRID) [PMID 30021884]; HNRNPH1 (BioGRID) [PMID 26760575]; HSF2BP (IntAct/BioGRID) [PMID 32296183]; IKBKG (BioGRID) [PMID 33961781].
SYNGAP1 interacts with KDR (HPRD) [PMID 9405464]; LCOR (IntAct) [PMID 35914814]; LNX1 (BioGRID) [PMID 29121065]; LNX2 (BioGRID) [PMID 29121065]; MGAT5B (BioGRID) [PMID 32296183]; MID2 (IntAct/BioGRID) [PMID 32296183]; MKRN3 (IntAct/BioGRID) [PMID 32296183]; MPDZ (HPRD) [PMID 15312654]; NCK2 (IntAct/BioGRID) [PMID 32296183]; NTAQ1 (IntAct/BioGRID) [PMID 32296183]; OPTN (IntAct) [PMID 20195357]; OSTF1 (BioGRID) [PMID 32296183]; PCNT (BioGRID) [PMID 34079125]; PDGFRB (BioGRID/HPRD) [PMID 1374684, 7678051]; RASAL2 (BioGRID) [PMID 33961781]; RNF4 (BioGRID) [PMID 29180619]; RPP30 (HPRD) [PMID 15014045]; SAAL1 (BioGRID) [PMID 22939629]; SART1 (IntAct/BioGRID) [PMID 30021884]; SHANK3 (IntAct/BioGRID) [PMID 21653829]; SPAG8 (IntAct/BioGRID) [PMID 32296183]; SUOX (IntAct/BioGRID) [PMID 32296183]; TLX3 (IntAct/BioGRID) [PMID 32296183]; TRIM27 (IntAct/BioGRID) [PMID 32296183]; TRIP6 (HPRD) [PMID 11782456].
SYNGAP1 interacts with TSSK3 (IntAct/BioGRID) [PMID 32296183]; ULK1 (BioGRID/HPRD) [PMID 15014045]; ULK2 (BioGRID) [PMID 15014045]; USP53 (BioGRID) [PMID 35654790]; VENTX (IntAct/BioGRID) [PMID 32296183]; VIM (IntAct/BioGRID) [PMID 30021884]; YWHAE (BioGRID) [PMID 33961781]; YWHAG (IntAct/BioGRID) [PMID 28514442, 33961781]; YWHAZ (BioGRID) [PMID 33961781].